Organism: Drosophila melanogaster
Source: TFLink, small-scale evidence

Targets (6):
- ems (empty spiracles): DNase I footprinting,inferred by curator [ORegAnno,REDfly]; PMID 11731230, 26578589, 20965965
- hb (hunchback): DNase I footprinting,inferred by curator [ORegAnno,REDfly]; PMID 7555732, 26578589, 20965965
- hry (hairy): DNase I footprinting,inferred by curator [ORegAnno,REDfly]; PMID 20965965, 9250684, 26578589, 9507113
- kni (knirps): DNase I footprinting,inferred by curator [ORegAnno,REDfly]; PMID 1546296, 26578589, 20965965
- Kr (Kruppel): DNase I footprinting,inferred by curator [ORegAnno,REDfly]; PMID 20965965, 26578589, 1348871
- Ubx (Ultrabithorax): DNase I footprinting,inferred by curator [ORegAnno,REDfly]; PMID 8404855, 8601485, 26578589, 20965965

Transcription factor: tll (tailless)
